Life stage: 331 min post first-cleavage Ce
Species: Caenorhabditis elegans
Database: WormBase development annotations
Description: The time period encompassing the 331st minute post first cleavage at 20 Centigrade with respect to Sulston's lineage tree.
Identifier: WBls:0000442
Parent terms: is a occurrent; is a C. elegans life stage occurring during enclosing embryo; part of enclosing embryo Ce

Genes expressed at this stage: WBPaper00040986 (57):
alr-1, ama-1, attf-4, C25D7.10, C50F7.5, cdc-5L, ceh-16, ceh-21, ceh-41, ceh-43, ceh-6, cep-1, cnd-1, dhhc-10, die-1, dsl-1, egl-27, egl-5, elt-1, elt-6, eor-1, F21D5.9, fkh-4, gadr-1, ges-1,
glp-1, lin-26, lin-32, lin-39, lsy-27, mab-5, madf-10, mnm-2, moe-3, myrf-2, nfyb-1, nhr-171, nhr-23, nhr-25, nhr-49, nhr-68, nhr-69, pal-1, pgp-3, pha-4, R144.3, rad-54.L2, rbm-26, saeg-2, sdz-28,
sup-37, swsn-7, tbx-8, tps-2, ttx-3, unc-130, zip-8
